Organism: Caenorhabditis elegans
Source: WormEnrichr library RNAi Phenotypes WormBase 2018
Set type: genes associated with a phenotype

Genes (144):
abi-1, act-1, act-2, act-3, act-4, act-5, apc-17, apc-2, arf-5, ben-1, C24D10.4, cacn-1, cbp-1, ccdc-55, cct-1, cct-8, cdc-42, ced-10, ced-5, cogc-1, cogc-2, cogc-3, cogc-4, cogc-5, cogc-6,
cogc-8, cyd-1, D1069.3, dcaf-13, ddx-27, dig-1, dnj-22, dot-1.1, dyn-1, eif-2Bdelta, emb-9, erm-1, F55F10.1, F58A4.1, figl-1, gex-3, glb-4, glr-7, gon-1, gon-14, H06I04.3, hlh-12, hlh-2, hpo-18, hst-2,
icd-1, icd-2, ifc-2, ina-1, K09E4.1, K12C11.6, let-2, let-765, lin-42, lin-5, mab-31, mcm-7, mdt-10, mec-12, mec-7, mig-15, mig-2, mig-38, mig-6, mix-1, mrpl-2, mrps-30, mtm-1, ndc-80, nhr-25,
nifk-1, noca-1, npp-10, npp-6, npp-9, nsun-1, pat-2, pat-3, pfd-6, pha-1, prp-17, prp-6, prp-9, psf-1, pyp-1, R02F2.7, rab-6.2, rab-8, rac-2, rbd-1, rbx-2, rhgf-3, rpap-2, rpb-8, rpl-11.1,
rpl-11.2, ruvb-1, sdn-1, smc-4, snr-5, sor-1, src-1, suex-2, symk-1, sys-1, tba-1, tba-2, tba-4, tbb-1, tbb-2, tbg-1, tln-1, tra-1, tra-2, ttr-39, tyra-3, uba-2, ufl-1, ula-1, unc-112,
unc-32, unc-52, unc-73, uso-1, vab-10, vab-3, vps-35, xpo-2, Y19D2B.1, Y39G10AR.11, Y47G6A.30, Y51F10.4, Y51H7C.41, Y71F9AM.8, Y71G10AR.4, Y73E7A.8, Y92H12BL.1, Y92H12BL.5, zen-4

Gene set: distal tip cell migration variant WBPhenotype:0000195
